# lipoprotein localization to membrane

Organism: Pseudomonas aeruginosa PAO1
Source: Gene Ontology annotations
Aspect: biological process
Evidence codes: IEA electronic annotation

A process in which a lipoprotein is transported to, or maintained in, a specific location in a membrane.

Genes annotated directly (1):
- PA2987 (lipoprotein-releasing system ABC transporter ATP-binding protein): involved in, IEA

Further genes annotated to more specific terms (6):
lolA PA0072 PA0073 PA2986 PA2988 PA4668

Identifier: GO:0044873
Parent terms: is a lipoprotein localization; is a localization within membrane
Child terms with annotated genes: lipoprotein localization to outer membrane (7)
